GO0070372 regulation of erk1 and erk2 cascade
Homo sapiens, miEAA, miRWalk GO mature

microRNAs (31):
hsa-miR-125b-5p, hsa-miR-155-5p, hsa-miR-199b-5p, hsa-miR-186-5p, hsa-miR-196a-5p, hsa-miR-548d-3p, hsa-miR-92a-3p, hsa-miR-193b-3p, hsa-miR-93-5p, hsa-miR-940, hsa-miR-16-5p, hsa-miR-513a-3p, hsa-miR-205-5p, hsa-miR-30a-3p, hsa-miR-758-3p, hsa-miR-125a-5p, hsa-miR-326, hsa-miR-331-3p, hsa-miR-133a-3p, hsa-miR-19b-1-5p, hsa-miR-34a-5p, hsa-miR-199a-5p, hsa-miR-615-3p, hsa-miR-222-3p, hsa-miR-559,
hsa-miR-1-3p, hsa-miR-21-5p, hsa-miR-455-3p, hsa-miR-26b-5p, hsa-miR-124-3p, hsa-miR-99b-3p
